Organism: Schizosaccharomyces pombe
Source: PomBase single-locus phenotype annotations

Genes whose perturbation gives this phenotype (1):
- tit1 (tRNA isopentenyltransferase): tit1delta (deletion, Other) PMID:42391044

Phenotype: FYPO:0010111
Identifier: FYPO:0010111
